Organism: Mus musculus (genes given as human orthologs)
Source: Harmonizome dataset ENCODE Histone Modification Site Profiles (part 3 of 3)
Set type: histone modification site profile
Association: gene-histone modification site profile associations by modification of histone near gene in cell line
Measurement: histone DNA-binding by ChIP-seq

Genes, continued:
RALBP1, RALGAPA1, RALGAPA2, RALGAPB, RALGDS, RALGPS1, RALGPS2, RALY, RAMAC, RAMP1, RAMP2, RAN, RANBP17, RANBP3, RANBP6, RANBP9, RAP1A, RAP1B, RAP1GAP, RAP1GAP2, RAP1GDS1, RAP2A, RAP2B, RAP2C, RAPGEF3,
RAPGEF6, RAPGEFL1, RAPH1, RARS2, RASA1, RASA4, RASAL2, RASD1, RASGEF1A, RASGEF1C, RASGRP2, RASGRP4, RASL11A, RASL11B, RASL12, RASSF2, RASSF3, RASSF5, RAVER1, RB1, RB1CC1, RBAK, RBBP4, RBBP5, RBBP6,
RBBP9, RBCK1, RBFOX2, RBIS, RBKS, RBL1, RBL2, RBM11, RBM12B, RBM15, RBM17, RBM18, RBM19, RBM22, RBM26, RBM27, RBM28, RBM33, RBM34, RBM39, RBM43, RBM48, RBM4B, RBM5, RBM6,
RBM7, RBM8A, RBMS1, RBMS2, RBMX2, RBMXL1, RBP2, RBPMS2, RBSN, RBX1, RC3H1, RC3H2, RCAN3, RCBTB1, RCBTB2, RCC2, RCCD1, RCE1, RCN1, RCN2, RCN3, RCOR2, RCOR3, RCSD1, RDH10,
RDH12, RDH14, RDM1, RDX, REC114, RECK, RECQL, RECQL5, REEP1, REEP2, REEP3, REEP4, REEP5, REL, RELA, RELB, RELCH, RELL1, RELL2, REM2, RENBP, REPS1, REPS2, RER1, RERE,
RESF1, REST, RETN, RETSAT, REV3L, REXO2, REXO4, RFC1, RFC3, RFC4, RFESD, RFFL, RFK, RFLNB, RFT1, RFWD3, RFX2, RFX3, RFX5, RFXANK, RFXAP, RGP1, RGS11, RGS12, RGS13,
RGS14, RGS2, RGS7BP, RHBDD1, RHBDD2, RHBDF2, RHBDL3, RHBG, RHEB, RHEBL1, RHNO1, RHOB, RHOBTB2, RHOBTB3, RHOD, RHOF, RHOJ, RHOQ, RHOT1, RHOV, RHPN2, RIC1, RIC8A, RIC8B, RIDA,
RIF1, RIGI, RILP, RILPL1, RILPL2, RIMKLB, RIMOC1, RING1, RIOK1, RIOK2, RIOK3, RIOX2, RIPK1, RIPK2, RIPK3, RIPPLY1, RIPPLY2, RIPPLY3, RIT1, RITA1, RLBP1, RLIG1, RMC1, RMDN1, RMDN2,
RMDN3, RMI2, RMND1, RMND5A, RMP64, RNASE4, RNASE6, RNASEH1, RNASET2, RND1, RNF103, RNF11, RNF112, RNF113A, RNF115, RNF121, RNF128, RNF13, RNF135, RNF138, RNF139, RNF14, RNF141, RNF144B, RNF145,
RNF146, RNF149, RNF151, RNF167, RNF168, RNF169, RNF170, RNF183, RNF185, RNF186, RNF19A, RNF19B, RNF2, RNF207, RNF208, RNF214, RNF222, RNF223, RNF24, RNF25, RNF34, RNF38, RNF4, RNF40, RNF41,
RNF43, RNF44, RNF6, RNF7, RNF8, RNFT1, RNFT2, RNGTT, RNMT, RNPC3, RNPEP, RO60, ROBO4, ROCK2, ROGDI, ROM1, ROMO1, ROPN1L, RORB, RORC, RPA1, RPA2, RPA3, RPAIN, RPAP1,
RPAP2, RPAP3, RPF1, RPGRIP1L, RPIA, RPL11, RPL13, RPL15, RPL18A, RPL19, RPL21, RPL22L1, RPL23, RPL23A, RPL24, RPL26, RPL27A, RPL31, RPL35A, RPL36, RPL36AL, RPL37, RPL41, RPL7L1, RPL8,
RPL9, RPN1, RPN2, RPP14, RPP21, RPP25, RPP25L, RPP30, RPP38, RPP40, RPRD1A, RPRD1B, RPRD2, RPS10, RPS11, RPS12, RPS13, RPS15, RPS16, RPS17, RPS21, RPS27, RPS27A, RPS27L, RPS3,
RPS3A, RPS6, RPS6KA1, RPS6KA3, RPS6KA4, RPS6KB1, RPS6KC1, RPS6KL1, RPS7, RPSA, RPTOR, RPUSD1, RPUSD3, RRAD, RRAGA, RRAGC, RRAGD, RRAS, RRBP1, RREB1, RRM1, RRM2B, RRN3, RRP12, RRP15,
RRP8, RRS1, RSAD1, RSF1, RSL1D1, RSPH3, RSPH6A, RSPH9, RSPO1, RSPO2, RSPO3, RSRC1, RSU1, RTBDN, RTCA, RTEL1, RTF1, RTF2, RTL1, RTN1, RTN2, RTN3, RTN4, RTN4IP1, RTN4RL2,
RTRAF, RUBCN, RUFY4, RUMY1, RUNDC1, RUNDC3A, RUNX3, RUSC2, RUVBL1, RWDD1, RWDD2A, RWDD2B, RWDD3, RWDD4, RXFP3, RXFP4, RXYLT1, RYBP, RYK, RYR1, S100A1, S100A13, S100A14, S100A6, S1PR1,
S1PR2, S1PR4, S1PR5, SAA1, SAC3D1, SACK1A, SACK1C, SACK1D, SACK1G, SACM1L, SAE1, SAMD14, SAMD4B, SAMD8, SAMD9L, SAMHD1, SAMM50, SAMSN1, SAMTOR, SANBR, SAP130, SAP18, SAP30, SAP30BP, SAP30L,
SAR1B, SARAF, SARM1, SARNP, SARS1, SARS2, SART1, SART3, SASH3, SAT2, SAXO2, SAXO6, SAYSD1, SBK1, SBNO1, SC5D, SCAF11, SCAF4, SCAF8, SCAI, SCAMP2, SCAMP5, SCAP, SCAPER, SCARB1,
SCARF1, SCARNA10, SCARNA17, SCARNA2, SCCPDH, SCD, SCD5, SCFD2, SCGB1A1, SCGB1C1, SCGB3A1, SCIMP, SCLT1, SCLY, SCO1, SCP2, SCPEP1, SCRIB, SCRN2, SCRN3, SCRT1, SCRT2, SCT, SCX, SCYL2,
SCYL3, SDC1, SDCBP, SDCCAG8, SDE2, SDF2L1, SDF4, SDHA, SDHAF1, SDHAF4, SDHC, SDR39U1, SEC11A, SEC11C, SEC13, SEC14L2, SEC14L5, SEC16B, SEC22A, SEC22B, SEC22C, SEC23A, SEC23IP, SEC24A, SEC31B,
SEC61A1, SEC61A2, SEC61B, SEC61G, SECISBP2, SECISBP2L, SECTM1, SEH1L, SELENBP1, SELENOF, SELENOH, SELENOK, SELENOS, SELENOV, SELPLG, SEMA3F, SEMA4A, SEMA4B, SEMA4G, SEMA5B, SENP1, SENP2, SENP5, SENP8, SEPHS1,
SEPHS2, SEPSECS, SEPTIN10, SEPTIN11, SEPTIN2, SEPTIN3, SEPTIN4, SEPTIN5, SEPTIN6, SERAC1, SERBP1, SERHL, SERINC3, SERINC4, SERINC5, SERP1, SERPINA10, SERPINB6, SERPINB9, SERPINE1, SERPINE2, SERPINF1, SERPINF2, SERPINI1, SERTAD2,
SESN3, SET, SETD6, SETD7, SETDB2, SETMAR, SETX, SEZ6L2, SF1, SF3A2, SF3A3, SF3B2, SF3B3, SF3B5, SF3B6, SFMBT1, SFN, SFPQ, SFR1, SFSWAP, SFT2D3, SFXN2, SFXN3, SFXN4, SFXN5,
SGCG, SGK1, SGMS1, SGO2, SGSH, SGSM3, SGTB, SH2B1, SH2B3, SH2D2A, SH2D3C, SH3BP2, SH3BP5, SH3BP5L, SH3D19, SH3GLB2, SH3KBP1, SH3RF1, SH3YL1, SHANK1, SHARPIN, SHC4, SHCBP1, SHCBP1L, SHD,
SHF, SHISA4, SHISA5, SHISA7, SHISA8, SHKBP1, SHLD1, SHLD2, SHOX2, SHPK, SHROOM1, SIAE, SIAH1, SIAH2, SIDT2, SIGLEC1, SIGMAR1, SIK1, SIK2, SIKE1, SIL1, SIMC1, SIN3A, SIN3B, SINHCAF,
SIPA1, SIPA1L1, SIPA1L3, SIRT1, SIRT2, SIRT3, SIRT4, SIRT5, SIRT6, SIT1, SIX1, SIX4, SIX5, SKA1, SKA2, SKA3, SKAP1, SKAP2, SKIC2, SKIC3, SKIC8, SKIDA1, SKIL, SKP1, SKP2,
SLAIN2, SLBP, SLC10A1, SLC10A3, SLC10A4, SLC10A7, SLC11A1, SLC11A2, SLC12A3, SLC12A6, SLC12A7, SLC12A9, SLC13A2, SLC13A5, SLC15A3, SLC16A10, SLC16A11, SLC16A13, SLC16A14, SLC17A5, SLC17A9, SLC18A1, SLC18A2, SLC19A2, SLC1A4,
SLC1A7, SLC20A2, SLC22A3, SLC22A4, SLC22A5, SLC23A1, SLC23A2, SLC24A1, SLC24A4, SLC25A11, SLC25A12, SLC25A13, SLC25A15, SLC25A17, SLC25A19, SLC25A20, SLC25A21, SLC25A23, SLC25A26, SLC25A29, SLC25A3, SLC25A30, SLC25A31, SLC25A32, SLC25A33,
SLC25A34, SLC25A36, SLC25A37, SLC25A39, SLC25A4, SLC25A40, SLC25A43, SLC25A46, SLC25A5, SLC26A1, SLC26A11, SLC26A4, SLC26A6, SLC27A1, SLC27A2, SLC27A4, SLC29A2, SLC29A3, SLC2A3, SLC2A4, SLC2A6, SLC2A7, SLC2A8, SLC30A1, SLC30A2,
SLC30A3, SLC30A5, SLC30A6, SLC30A7, SLC31A1, SLC31A2, SLC33A1, SLC33A2, SLC35A1, SLC35A2, SLC35A3, SLC35A5, SLC35B1, SLC35B3, SLC35B4, SLC35D1, SLC35D3, SLC35D4, SLC35E4, SLC35F5, SLC35F6, SLC35G1, SLC35G3, SLC35H1, SLC36A1,
SLC37A2, SLC37A3, SLC37A4, SLC38A12, SLC38A2, SLC38A5, SLC38A6, SLC38A7, SLC38A8, SLC38A9, SLC39A10, SLC39A11, SLC39A13, SLC39A2, SLC39A3, SLC39A4, SLC39A6, SLC39A9, SLC40A1, SLC43A1, SLC44A1, SLC44A2, SLC44A4, SLC46A1, SLC46A3,
SLC48A1, SLC49A3, SLC4A1, SLC4A11, SLC4A1AP, SLC4A2, SLC4A7, SLC51B, SLC52A2, SLC52A3, SLC5A11, SLC5A2, SLC5A3, SLC60A2, SLC66A1, SLC66A2, SLC66A3, SLC67A1, SLC67A2, SLC68A1, SLC6A1, SLC6A11, SLC6A20, SLC6A8, SLC71A2,
SLC75A1, SLC7A1, SLC7A6, SLC7A6OS, SLC7A7, SLC8A2, SLC8A3, SLC9A2, SLC9A6, SLC9A8, SLC9B2, SLC9D1, SLCO2B1, SLCO5A1, SLF2, SLFN12L, SLIT2, SLK, SLTM, SLU7, SLX1B, SLX4, SLX4IP, SLX9, SMAD1,
SMAD2, SMAD3, SMAD4, SMAD5, SMAD6, SMARCA2, SMARCA4, SMARCA5, SMARCAL1, SMARCB1, SMARCC1, SMARCC2, SMARCD1, SMARCD3, SMARCE1, SMC2, SMC4, SMC5, SMC6, SMCHD1, SMCO3, SMDT1, SMG1, SMG6, SMG7,
SMG8, SMG9, SMIM11, SMIM12, SMIM13, SMIM14, SMIM15, SMIM19, SMIM20, SMIM24, SMIM3, SMIM5, SMIM7, SMIM8, SMN1, SMO, SMOC1, SMPD1, SMPD2, SMPD4, SMPD5, SMPDL3B, SMTNL1, SMU1, SMURF1,
SMURF2, SMYD1, SMYD3, SMYD4, SNAI1, SNAP23, SNAP29, SNAP47, SNAPC1, SNAPC3, SNAPC4, SNAPC5, SNAPIN, SNCA, SNCB, SNCG, SND1, SNED1, SNF8, SNHG11, SNHG4, SNHG5, SNHG6, SNHG7, SNHG8,
SNN, SNORA16A, SNORA20, SNORA21, SNORA24, SNORA26, SNORA28, SNORA2B, SNORA2C, SNORA31, SNORA3A, SNORA41, SNORA44, SNORA52, SNORA5C, SNORA61, SNORA65, SNORA68, SNORA70, SNORA81, SNORD104, SNORD11, SNORD111, SNORD12, SNORD17,
SNORD19, SNORD22, SNORD35B, SNORD37, SNORD38A, SNORD42B, SNORD45C, SNORD47, SNORD49A, SNORD49B, SNORD52, SNORD53, SNORD57, SNORD65, SNORD66, SNORD68, SNORD69, SNORD7, SNORD71, SNORD73A, SNORD73B, SNORD83B, SNORD87, SNORD88A, SNORD88C,
SNORD89, SNORD93, SNORD99, SNRK, SNRNP200, SNRNP25, SNRNP27, SNRNP40, SNRNP70, SNRPA, SNRPA1, SNRPB, SNRPC, SNRPD2, SNRPE, SNRPF, SNRPG, SNTA1, SNTB1, SNTB2, SNTG1, SNUPN, SNURF, SNW1, SNX11,
SNX13, SNX14, SNX16, SNX19, SNX2, SNX21, SNX22, SNX27, SNX29, SNX3, SNX30, SNX33, SNX4, SNX6, SNX9, SOAT1, SOCS2, SOCS4, SOCS5, SOCS6, SOCS7, SOD2, SOFU1, SOHLH1, SORCS2,
SORD, SORT1, SOS1, SOS2, SOWAHC, SOX12, SOX15, SOX17, SOX21, SOX6, SOX7, SOX8, SP1, SP2, SP7, SP9, SPA17, SPACA4, SPACA6, SPAG1, SPAG4, SPAG5, SPAG6, SPAG7, SPAG8,
SPAG9, SPART, SPAST, SPATA1, SPATA17, SPATA18, SPATA24, SPATA32, SPATA45, SPATA7, SPATC1, SPATS1, SPC24, SPC25, SPCS1, SPCS2, SPCS3, SPDL1, SPDYA, SPECC1, SPECC1L, SPEN, SPESP1, SPG11, SPG21,
SPG7, SPIC, SPICE1, SPIN4, SPINDOC, SPINK4, SPINT1, SPINT2, SPIRE1, SPIRE2, SPMAP2L, SPMIP6, SPN, SPON2, SPOPL, SPPL2A, SPPL3, SPR, SPRED1, SPRED2, SPRING1, SPRTN, SPRY1, SPRY4, SPRYD3,
SPRYD4, SPRYD7, SPSB1, SPSB2, SPTAN1, SPTSSA, SPTY2D1, SQLE, SQOR, SQSTM1, SRA1, SRBD1, SRCIN1, SRD5A1, SREBF2, SREK1, SREK1IP1, SRF, SRGAP2, SRGN, SRM, SRMS, SRP14, SRP19, SRP68,
SRP72, SRP9, SRPK2, SRPRA, SRPRB, SRR, SRRD, SRRM1, SRRM2, SRSF1, SRSF11, SRSF2, SRSF3, SRSF6, SRSF7, SRXN1, SS18, SSB, SSBP1, SSBP2, SSBP4, SSC4D, SSC5D, SSH1, SSH2,
SSH3, SSMEM1, SSR1, SSR3, SSRP1, SSTR1, ST14, ST3GAL1, ST3GAL2, ST3GAL3, ST3GAL4, ST3GAL5, ST6GALNAC1, ST6GALNAC3, ST6GALNAC6, ST7, ST7L, ST8SIA4, STAB1, STAG1, STAG2, STAM, STAM2, STAMBP, STAP1,
STAR, STARD10, STARD3, STARD3NL, STARD4, STARD5, STARD6, STARD7, STAT1, STAT2, STAT5A, STAT6, STAU1, STAU2, STC2, STIL, STIM1, STIM2, STIMATE, STING1, STIP1, STK10, STK11, STK11IP, STK17B,
STK25, STK3, STK32C, STK36, STK38, STK38L, STKLD1, STMN1, STMN3, STN1, STOML1, STOX1, STPG1, STRA13, STRADA, STRIP1, STRIP2, STRN, STRN3, STRN4, STT3A, STT3B, STUM, STX11, STX12,
STX16, STX17, STX18, STX1B, STX4, STX5, STX6, STX7, STX8, STXBP1, STXBP2, STXBP4, STXBP5, STXBP5L, STYX, STYXL2, SUB1, SUCLA2, SUCLG1, SUCLG2, SUCO, SUFU, SUGP1, SUGP2, SUGT1,
SULT1A1, SUMF1, SUMF2, SUMO1, SUMO2, SUMO3, SUN1, SUN3, SUOX, SUPT16H, SUPT3H, SUPT7L, SUPV3L1, SURF1, SURF2, SURF4, SUSD2, SUV39H1, SUV39H2, SUZ12, SV2A, SVBP, SVIP, SVOP, SWAP70,
SWI5, SWSAP1, SWT1, SYDE2, SYF2, SYNCRIP, SYNDIG1L, SYNE4, SYNGR1, SYNGR4, SYNJ1, SYNJ2BP, SYNPO, SYPL1, SYT11, SYT13, SYT2, SYT3, SYVN1, TAB1, TAC1, TAC4, TACO1, TADA1, TADA2A,
TADA2B, TADA3, TAF12, TAF13, TAF15, TAF1B, TAF1C, TAF1D, TAF3, TAF4, TAF4B, TAF5, TAF5L, TAF6, TAF7, TAF8, TAFAZZIN, TAGAP, TAL2, TAMM41, TANC2, TANGO6, TAOK1, TAOK2, TAOK3,
TAP1, TAPBPL, TARBP1, TARBP2, TARDBP, TARS1, TARS2, TAS1R1, TAS1R3, TASOR, TATDN3, TAX1BP1, TAX1BP3, TBC1D1, TBC1D10A, TBC1D12, TBC1D13, TBC1D15, TBC1D20, TBC1D22A, TBC1D22B, TBC1D23, TBC1D25, TBC1D2B, TBC1D31,
TBC1D5, TBC1D7, TBCA, TBCB, TBCC, TBCCD1, TBCD, TBCE, TBCEL, TBCK, TBK1, TBKBP1, TBL1X, TBL1XR1, TBP, TBPL1, TBX6, TBXAS1, TC2N, TCAIM, TCAM1P, TCAP, TCEA1, TCEA2, TCEA3,
TCEANC, TCF12, TCF15, TCF19, TCF23, TCF25, TCF4, TCF7, TCF7L2, TCHP, TCL1A, TCN2, TCP11, TCP11L1, TCP11L2, TCTN1, TCTN3, TDG, TDP1, TDRD3, TDRD9, TEAD3, TEC, TECPR1, TECPR2,
TECR, TECTA, TEDC2, TEF, TEFM, TEKTIP1, TEN1, TENT4A, TENT4B, TENT5A, TENT5B, TEP1, TERB2, TERC, TERF1, TERF2, TERF2IP, TESK1, TESK2, TESMIN, TESPA1, TET2, TEX10, TEX14, TEX19,
TEX2, TEX22, TEX261, TEX264, TEX30, TEX9, TF, TFAM, TFAP2A, TFAP2E, TFB1M, TFCP2, TFCP2L1, TFDP2, TFPI, TFR2, TFRC, TGFA, TGFB1I1, TGFB3, TGFBR1, TGFBRAP1, TGIF1, TGM5, TGOLN2,
TGS1, THAP1, THAP12, THAP3, THAP4, THEM4, THEMIS2, THG1L, THNSL1, THOC1, THOC3, THOC5, THOC7, THPO, THRAP3, THRB, THRSP, THSD1, THSD7B, THTPA, THUMPD1, THUMPD2, THY1, THYN1, TIA1,
TIAL1, TIAM1, TICAM2, TICRR, TIFA, TIGAR, TIGD2, TIGD3, TIGD4, TIMCC, TIMELESS, TIMM10, TIMM10B, TIMM17A, TIMM17B, TIMM21, TIMM22, TIMM23, TIMM29, TIMM44, TIMMDC1, TIMP3, TINAGL1, TINF2, TIPARP,
TIPE1, TIPIN, TIPRL, TIRAP, TJAP1, TKFC, TLCD1, TLCD2, TLCD3A, TLCD5, TLE3, TLE4, TLE5, TLL2, TLN1, TLNRD1, TLR9, TM2D2, TM2D3, TM4SF19, TM4SF5, TM6SF1, TM6SF2, TM7SF2, TMA16,
TMA7, TMBIM4, TMBIM6, TMC8, TMCC1, TMCO1, TMCO6, TMED1, TMED2, TMED3, TMED4, TMED5, TMED6, TMED7, TMED9, TMEFF2, TMEM101, TMEM106A, TMEM106B, TMEM106C, TMEM107, TMEM109, TMEM11, TMEM116, TMEM119,
TMEM120A, TMEM120B, TMEM121B, TMEM123, TMEM125, TMEM126A, TMEM126B, TMEM128, TMEM131L, TMEM134, TMEM135, TMEM139, TMEM141, TMEM143, TMEM145, TMEM147, TMEM14A, TMEM150B, TMEM151B, TMEM154, TMEM158, TMEM160, TMEM161A, TMEM161B, TMEM163,
TMEM167A, TMEM167B, TMEM170A, TMEM170B, TMEM171, TMEM175, TMEM176A, TMEM176B, TMEM177, TMEM179B, TMEM18, TMEM181, TMEM183A, TMEM184B, TMEM184C, TMEM185B, TMEM186, TMEM190, TMEM191C, TMEM192, TMEM198B, TMEM205, TMEM208, TMEM209, TMEM214,
TMEM216, TMEM217, TMEM218, TMEM219, TMEM220, TMEM221, TMEM223, TMEM229B, TMEM230, TMEM231, TMEM234, TMEM237, TMEM239, TMEM242, TMEM243, TMEM248, TMEM25, TMEM260, TMEM263, TMEM266, TMEM267, TMEM268, TMEM270, TMEM278, TMEM35A,
TMEM35B, TMEM37, TMEM38B, TMEM39B, TMEM40, TMEM41A, TMEM41B, TMEM42, TMEM43, TMEM50B, TMEM52, TMEM53, TMEM59L, TMEM62, TMEM63A, TMEM63B, TMEM63C, TMEM64, TMEM65, TMEM67, TMEM68, TMEM69, TMEM70, TMEM74, TMEM80,
TMEM82, TMEM86A, TMEM86B, TMEM87A, TMEM87B, TMEM88, TMEM89, TMEM8B, TMEM91, TMEM94, TMF1, TMIE, TMOD3, TMOD4, TMPPE, TMPRSS9, TMSB10, TMT1A, TMTC3, TMTC4, TMUB2, TMX1, TMX2, TMX3, TMX4,
TNF, TNFAIP2, TNFAIP3, TNFRSF10B, TNFRSF11A, TNFRSF12A, TNFRSF13B, TNFRSF13C, TNFRSF25, TNFRSF4, TNFSF10, TNFSF13, TNFSF13B, TNFSF14, TNIK, TNIP2, TNK2, TNKS, TNKS2, TNNI1, TNNT1, TNP1, TNRC6A, TNRC6B, TNRC6C,
TNS1, TNS4, TNXB, TOB1, TOB2, TOE1, TOGARAM1, TOLLIP, TOM1, TOM1L1, TOM1L2, TOMM20L, TOMM22, TOMM34, TOMM40, TOMM40L, TOMM5, TOMM6, TOMM7, TOMM70, TONSL, TOP1, TOP1MT, TOP2B, TOP3B,
TOPBP1, TOPORS, TOR1AIP1, TOR1AIP2, TOR3A, TOR4A, TP53BP1, TP53BP2, TP53I13, TP53INP1, TP53INP2, TP53RK, TP73, TPBGL, TPCN1, TPCN2, TPD52L2, TPGS2, TPI1, TPK1, TPM2, TPM3, TPMT, TPP1, TPPP,
TPR, TPRG1L, TPRKB, TPSB2, TPT1, TRA2B, TRAF2, TRAF3IP3, TRAF4, TRAF5, TRAF6, TRAF7, TRAFD1, TRAIP, TRAM2, TRAP1, TRAPPC10, TRAPPC11, TRAPPC12, TRAPPC13, TRAPPC2, TRAPPC2L, TRAPPC5, TRAPPC8, TREM1,
TREM2, TREML1, TRIB1, TRIM10, TRIM13, TRIM14, TRIM15, TRIM17, TRIM21, TRIM23, TRIM26, TRIM27, TRIM3, TRIM33, TRIM35, TRIM36, TRIM37, TRIM39, TRIM41, TRIM44, TRIM45, TRIM46, TRIM47, TRIM5, TRIM52,
TRIM6-TRIM34, TRIM66, TRIM69, TRIM7, TRIM72, TRIM9, TRIOBP, TRIP10, TRIP12, TRIP13, TRIP4, TRIP6, TRIQK, TRIR, TRIT1, TRMO, TRMT1, TRMT10A, TRMT10B, TRMT10C, TRMT11, TRMT112, TRMT13, TRMT1L, TRMT44,
TRMT5, TRMT6, TRMU, TRNAU1AP, TRNT1, TROAP, TRPC2, TRPC4AP, TRPM2, TRPM4, TRPM7, TRPT1, TRPV2, TRPV3, TRPV5, TRRAP, TRUB1, TRUB2, TSACC, TSC1, TSC2, TSC22D2, TSC22D3, TSC22D4, TSEN15,
TSEN2, TSEN34, TSFM, TSGA10, TSHR, TSKU, TSLIG1, TSLIG2, TSLIG3A, TSLIG3B, TSLIG3C, TSN, TSNAX, TSPAN12, TSPAN15, TSPAN17, TSPAN18, TSPAN31, TSPOAP1, TSPYL1, TSPYL2, TSPYL3, TSPYL4, TSR2, TSR3,
TSSK2, TSSK6, TSTD1, TSTD2, TSTD3P, TTBK2, TTC1, TTC12, TTC13, TTC14, TTC16, TTC17, TTC19, TTC27, TTC28, TTC3, TTC33, TTC38, TTC39A, TTC4, TTC7A, TTC7B, TTC8, TTC9B, TTC9C,
TTF2, TTI2, TTK, TTLL1, TTLL11, TTLL13, TTLL4, TTLL5, TTLL6, TTPAL, TTYH2, TUBA1A, TUBA1B, TUBA1C, TUBA8, TUBB, TUBB2A, TUBB2B, TUBB4A, TUBB6, TUBD1, TUBE1, TUBG2, TUBGCP2, TUBGCP3,
TUBGCP4, TUBGCP5, TUG1, TULP1, TULP2, TULP3, TULP4, TUSC1, TUT7, TVP23B, TWF2, TWIST2, TXLNA, TXLNB, TXN2, TXNDC11, TXNDC12, TXNDC15, TXNDC17, TXNDC2, TXNDC5, TXNIP, TXNL1, TXNL4B, TXNRD3,
TYMS, TYRO3, TYROBP, TYW1, TYW2, TYW3, TYW5, U2AF1, U2AF1L4, U2AF2, U2SURP, UAP1, UBA2, UBA3, UBA5, UBA6, UBA7, UBAP1, UBAP2, UBE2B, UBE2C, UBE2D2, UBE2D3, UBE2E1, UBE2G1,
UBE2G2, UBE2H, UBE2I, UBE2J1, UBE2J2, UBE2K, UBE2M, UBE2N, UBE2O, UBE2R2, UBE2T, UBE2V2, UBE2Z, UBE3B, UBE3C, UBE3D, UBE4A, UBFD1, UBL3, UBL4A, UBL5, UBL7, UBLCP1, UBN1, UBN2,
UBOX5, UBP1, UBQLN1, UBQLN2, UBQLN4, UBR1, UBR2, UBR3, UBR7, UBTD1, UBTD2, UBTF, UBXN1, UBXN11, UBXN2A, UBXN2B, UBXN6, UBXN7, UBXN8, UCHL3, UCHL5, UCN, UEVLD, UFD1, UFL1,
UFM1, UFSP1, UFSP2, UGDH, UGP2, UGT1A5, UGT1A6, UHMK1, UHRF2, UIMC1, ULK2, ULK3, ULK4, UMPS, UNC119, UNC119B, UNC13B, UNC13D, UNC45A, UNC50, UNC5CL, UNC93B1, UNG, UNK, UOX,
UPF1, UPF2, UPF3A, UPK2, UPK3B, UPP1, UQCC1, UQCC2, UQCC3, UQCC4, UQCC6, UQCR10, UQCRB, UQCRC2, UQCRFS1, UQCRQ, URB1, URB2, URGCP, URI1, URM1, UROD, USE1, USF1, USHBP1,
USO1, USP1, USP11, USP12, USP16, USP19, USP22, USP24, USP25, USP27X, USP28, USP29, USP3, USP30, USP32, USP33, USP34, USP36, USP37, USP38, USP40, USP42, USP45, USP46, USP47,
USP49, USP50, USP53, USP7, UTP14C, UTP15, UTP18, UTP20, UTP23, UTP25, UTP3, UTP6, UTS2R, UVRAG, UVSSA, VAMP2, VAMP3, VAMP4, VAPA, VAPB, VARS2, VASH1, VASN, VASP, VAV2,
VCL, VCP, VDAC2, VDAC3, VDR, VEGFA, VEGFB, VEZF1, VEZT, VGLL4, VHL, VIL1, VIM, VIPR2, VIRMA, VKORC1, VKORC1L1, VMA12, VMP1, VOPP1, VPS11, VPS13A, VPS13B, VPS16, VPS18,
VPS25, VPS26C, VPS28, VPS29, VPS33A, VPS35L, VPS36, VPS37A, VPS37C, VPS37D, VPS39, VPS41, VPS45, VPS4A, VPS4B, VPS50, VPS51, VPS53, VPS54, VPS8, VPS9D1, VRK2, VRK3, VRTN, VSX2,
VTA1, VTI1A, VTI1B, VTN, VWA1, VWA5A, VWA5B2, VWA7, VWA8, VWCE, WAC, WARS2, WAS, WASF1, WASF2, WASHC3, WASHC4, WASHC5, WBP11, WBP1L, WBP2, WDCP, WDFY1, WDFY2, WDHD1,
WDPCP, WDR1, WDR11, WDR12, WDR13, WDR18, WDR19, WDR20, WDR27, WDR3, WDR31, WDR33, WDR41, WDR43, WDR45, WDR45B, WDR47, WDR48, WDR5, WDR53, WDR54, WDR59, WDR5B, WDR62, WDR73,
WDR81, WDR83, WDR90, WDR91, WDR93, WDSUB1, WDTC1, WEE1, WFDC1, WFIKKN1, WHAMM, WIF1, WIPF2, WIPI1, WIPI2, WIZ, WNK1, WNK4, WNT1, WNT10A, WNT10B, WNT2, WNT2B, WNT3A, WNT6,
WNT7A, WNT8A, WNT9A, WRAP73, WRN, WRNIP1, WSB1, WSB2, WWC2, WWOX, WWP1, WWP2, XAB2, XAF1, XKR5, XKR8, XKR9, XKRX, XPA, XPC, XPNPEP2, XPNPEP3, XPO1, XPO4, XPOT,
XRCC1, XRCC2, XRCC4, XRCC5, XRCC6, XRN1, XRRA1, XXYLT1, XYLB, XYLT2, YAE1, YAF2, YAP1, YARS2, YBEY, YBX3, YDJC, YEATS2, YEATS4, YES1, YIPF1, YIPF2, YIPF5, YIPF6, YJU2,
YJU2B, YKT6, YLPM1, YME1L1, YOD1, YPEL1, YPEL2, YPEL4, YPEL5, YTHDC1, YTHDC2, YTHDF1, YWHAB, YWHAG, YWHAH, YWHAQ, YWHAZ, ZAP70, ZBED5, ZBTB1, ZBTB11, ZBTB12, ZBTB14, ZBTB16, ZBTB17,
ZBTB18, ZBTB25, ZBTB26, ZBTB3, ZBTB34, ZBTB37, ZBTB4, ZBTB40, ZBTB41, ZBTB43, ZBTB44, ZBTB46, ZBTB49, ZBTB5, ZBTB6, ZBTB7A, ZBTB8A, ZBTB8B, ZBTB9, ZC2HC1A, ZC3H13, ZC3H14, ZC3H15, ZC3H18, ZC3H3,
ZC3H6, ZC3H7B, ZC3H8, ZC3HAV1L, ZC3HC1, ZCCHC17, ZCCHC2, ZCCHC7, ZCCHC8, ZCCHC9, ZCRB1, ZCWPW1, ZDHHC1, ZDHHC13, ZDHHC16, ZDHHC18, ZDHHC2, ZDHHC20, ZDHHC21, ZDHHC22, ZDHHC23, ZDHHC24, ZDHHC3, ZDHHC4, ZDHHC5,
ZDHHC6, ZDHHC7, ZEB1, ZFAND1, ZFAND2A, ZFAND2B, ZFAND3, ZFAND4, ZFAND5, ZFAND6, ZFAT, ZFHX4, ZFP1, ZFP14, ZFP28, ZFP3, ZFP30, ZFP36, ZFP62, ZFP64, ZFP69, ZFP82, ZFP91, ZFR, ZFR2,
ZFTA, ZFTRAF1, ZFYVE1, ZFYVE16, ZFYVE19, ZFYVE26, ZFYVE27, ZFYVE28, ZGLP1, ZGPAT, ZGRF1, ZHX1, ZHX2, ZHX3, ZKSCAN3, ZKSCAN4, ZKSCAN5, ZKSCAN8, ZMAT3, ZMAT5, ZMPSTE24, ZMYM2, ZMYM3, ZMYM4, ZMYM5,
ZMYM6, ZMYND10, ZMYND11, ZMYND12, ZMYND15, ZNF14, ZNF143, ZNF146, ZNF148, ZNF169, ZNF174, ZNF18, ZNF180, ZNF184, ZNF189, ZNF2, ZNF202, ZNF205, ZNF207, ZNF212, ZNF213, ZNF217, ZNF219, ZNF226, ZNF235,
ZNF236, ZNF239, ZNF24, ZNF248, ZNF250, ZNF251, ZNF253, ZNF260, ZNF263, ZNF266, ZNF267, ZNF274, ZNF275, ZNF276, ZNF277, ZNF280B, ZNF280D, ZNF281, ZNF282, ZNF296, ZNF3, ZNF316, ZNF318, ZNF32, ZNF324,
ZNF326, ZNF329, ZNF341, ZNF346, ZNF35, ZNF358, ZNF367, ZNF382, ZNF383, ZNF384, ZNF394, ZNF395, ZNF397, ZNF407, ZNF410, ZNF414, ZNF416, ZNF420, ZNF426, ZNF428, ZNF43, ZNF436, ZNF438, ZNF442, ZNF444,
ZNF445, ZNF446, ZNF451, ZNF467, ZNF471, ZNF473, ZNF48, ZNF496, ZNF511, ZNF512, ZNF519, ZNF521, ZNF524, ZNF541, ZNF551, ZNF560, ZNF565, ZNF566, ZNF569, ZNF575, ZNF579, ZNF583, ZNF593, ZNF595, ZNF597,
ZNF598, ZNF606, ZNF609, ZNF613, ZNF616, ZNF623, ZNF627, ZNF628, ZNF629, ZNF638, ZNF639, ZNF644, ZNF653, ZNF655, ZNF664, ZNF665, ZNF667, ZNF669, ZNF672, ZNF676, ZNF688, ZNF689, ZNF692, ZNF7, ZNF706,
ZNF707, ZNF717, ZNF726, ZNF729, ZNF740, ZNF750, ZNF761, ZNF764, ZNF768, ZNF771, ZNF773, ZNF780A, ZNF784, ZNF786, ZNF790, ZNF799, ZNF8, ZNF800, ZNF821, ZNF830, ZNF839, ZNF846, ZNF91, ZNF93, ZNFX1,
ZNG1A, ZNHIT1, ZNHIT2, ZNHIT3, ZNHIT6, ZNRF2, ZNRF3, ZPBP, ZPBP2, ZPR1, ZRANB2, ZRANB3, ZRSR2P1, ZSCAN10, ZSCAN12, ZSCAN2, ZSCAN20, ZSCAN21, ZSCAN22, ZSCAN25, ZSCAN29, ZSWIM1, ZSWIM3, ZSWIM4, ZSWIM5,
ZSWIM7, ZSWIM8, ZSWIM9, ZUP1, ZW10, ZWILCH, ZWINT, ZXDA, ZXDB, ZYG11B, ZZEF1, ZZZ3

Gene list: H3K4me1_G1E_mm9_3
